Organism: Homo sapiens
Source: miEAA, NPInter mature

microRNAs (6):
hsa-miR-301a-3p hsa-miR-301b-3p hsa-miR-34c-5p hsa-miR-449a hsa-miR-449b-3p hsa-miR-454-3p

microRNA set: RP11-547D24.1
